superoxide dismutase copper chaperone complex
Rattus norvegicus, Gene Ontology annotations

A protein complex which is capable of superoxide dismutase copper chaperone activity.

Identifier: GO:1902694
Parent terms: is a metallochaperone complex
Aspect: cellular component
Evidence codes: IEA electronic annotation; ISO sequence orthology

Genes annotated directly (2):
- Sod1 (superoxide dismutase 1): part of, IEA; ISO
- Ccs (copper chaperone for superoxide dismutase): part of, ISO
